GO term: cortical cytoskeleton organization
Species: Drosophila melanogaster
Database: Gene Ontology annotations
Description: A process that is carried out at the cellular level which results in the assembly, arrangement of constituent parts, or disassembly of cytoskeletal structures in the cell cortex, i.e. just beneath the plasma membrane.
Identifier: GO:0030865
Synonyms: cortical cytoskeleton organisation
Parent terms: is a cytoskeleton organization
Child terms with annotated genes: cortical actin cytoskeleton organization (65); cortical microtubule organization (3); cytoskeletal matrix organization at active zone (7)
Aspect: biological process
Evidence codes: IBA biological aspect of ancestor

Genes annotated directly: involved in, IBA (4):
Rac1 Rac2 RhoBTB RhoL

Further genes annotated to more specific terms (73):
- Abi (Abelson interacting protein)
- Act42A (Actin 42A)
- Act57B (Actin 57B)
- Act5C (Actin 5C)
- Act79B (Actin 79B)
- Act87E (Actin 87E)
- Act88F (Actin 88F)
- Apc2 (Adenomatous polyposis coli 2)
- Arp3 (Actin-related protein 3)
- Arpc1 (Actin-related protein 2/3 complex, subunit 1)
- Arpc2 (Actin-related protein 2/3 complex, subunit 2)
- Arpc4 (Actin-related protein 2/3 complex, subunit 4)
- bond (james bond)
- brp (bruchpilot)
- brun (brunelleschi)
- btsz (bitesize)
- Cdc42 (Cell division cycle 42)
- CG30183 (uncharacterized protein)
- chic (chickadee)
- Cog7 (Component of oligomeric golgi complex 7)
- crb (crumbs)
- cv-c (crossveinless c)
- Cyfip (Cytoplasmic FMR1 interacting protein)
- DCP2 (Decapping protein 2)
- Det (Deterin)
- dia (diaphanous)
- Elp3 (Elongator complex protein 3)
- Exo84 (Exocyst 84)
- Fim (Fimbrin)
- fwd (four wheel drive)
- fws (four way stop)
- Galphai (G protein alpha subunit i)
- Galphao (G protein alpha subunit o)
- ghi (ghiberti)
- Hem (HEM-protein)
- l(2)gl (lethal (2) giant larvae)
- loco (locomotion defects)
- Moe (Moesin)
- moody (moody)
- mtm (myotubularin)
- osk (oskar)
- Patronin (patronin)
- pav (pavarotti)
- pbl (pebble)
- Pi3K68D (Phosphatidylinositol 3-kinase 68D)
- pnut (peanut)
- polo (polo)
- Prm (Paramyosin)
- Rab11 (Rab11)
- Rab21 (Rab21)
- Rab3 (Rab3)
- Rab3-GEF (Rab3 GDP-GTP exchange factor)
- Rbp (RIM-binding protein)
- Rho1 (Rho1)
- RhoGAP100F (Rho GTPase activating protein at 100F)
- Rok (Rho kinase)
- sau (sauron)
- Sbf (SET domain binding factor)
- SCAR (SCAR)
- scra (scraps)
- Sec8 (Secretory 8)
- Septin1 (Septin 1)
- Septin2 (Septin 2)
- Septin4 (Septin 4)
- Septin5 (Septin 5)
- shi (shibire)
- shot (short stop)
- sktl (skittles)
- Slik (Sterile20-like kinase)
- Srpk79D (Serine-arginine protein kinase at 79D)
- sti (sticky)
- tsr (twinstar)
- vib (vibrator)
